Organism: Homo sapiens
Source: Probes & Drugs

Targets (4):
- FTL (ferritin light chain): biochemical pActivity 5.85
- NPC1 (NPC intracellular cholesterol transporter 1): biochemical pActivity 5.4
- RAB9A (RAB9A, member RAS oncogene family): biochemical pActivity 5.25
- SMN1 (survival of motor neuron 1, telomeric): biochemical pActivity 4.85

Compound: PD226847
